bronchiolo-alveolar adenocarcinoma
Rattus norvegicus, Alliance of Genome Resources disease annotations

A lung adenocarcinoma characterized by a predominantly lepidic pattern and 5 mm or less invasion in greatest dimension.

Identifier: DOID:4926
Synonyms: alveolar adenocarcinoma; alveolar adenocarcinomas; alveolar carcinoma; alveolar carcinomas; Alveolar Cell Carcinoma; bronchioalveolar carcinoma
Parent terms: is a lung adenocarcinoma
Evidence codes: IEA electronic annotation; IMP mutant phenotype

Associated genes (8):
- Egfr (epidermal growth factor receptor): implicated via orthology, IEA based on EGFR (Hsa) | implicated, IMP PMID:26059825
- Ccnd1 (cyclin D1): marker via orthology, IEA based on CCND1 (Hsa)
- Gstp1 (glutathione S-transferase pi 1): implicated via orthology, IEA based on GSTP1 (Hsa)
- Kras (KRAS proto-oncogene, GTPase): implicated, IMP PMID:26059825
- Tp53 (tumor protein p53): implicated, IMP PMID:26059825
- Dnmt1 (DNA methyltransferase 1): marker via orthology, IEA based on DNMT1 (Hsa)
- Alx4 (ALX homeobox 4): implicated via orthology, IEA based on ALX4 (Hsa)
- Egr1 (early growth response 1): marker via orthology, IEA based on EGR1 (Hsa)
